Gene set: PMC10204300-12967 2023 4173 MOESM1 ESM.xlsx-m6A Regulator Regulated genes-FTO Down Genes
Species: Homo sapiens
Database: Enrichr library Rummagene signatures
Study: PMC10204300
Set type: gene sets mined from supplementary tables of open-access papers
Resource: https://rummagene.com/

Labelled down (29):
- C2CD4A (C2 calcium dependent domain containing 4A)
- CACNG4 (calcium voltage-gated channel auxiliary subunit gamma 4)
- CCDC88B (coiled-coil and HOOK domain protein 88B)
- CEND1 (cell cycle exit and neuronal differentiation 1)
- CLDN14 (claudin 14)
- COL7A1 (collagen type VII alpha 1 chain)
- CRMP1 (collapsin response mediator protein 1)
- DBH (dopamine beta-hydroxylase)
- EBF4 (EBF transcription factor 4)
- ESPN (espin)
- FOXE1 (forkhead box E1)
- HRNR (hornerin)
- KCNJ13 (potassium inwardly rectifying channel subfamily J member 13)
- KIF26B (kinesin family member 26B)
- LHFPL4 (LHFPL tetraspan subfamily member 4)
- LMTK1 (lemur tail kinase 1)
- LMTK3 (lemur tail kinase 3)
- MADCAM1 (mucosal vascular addressin cell adhesion molecule 1)
- MUC2 (mucin 2, oligomeric mucus/gel-forming)
- PLEKHA4 (pleckstrin homology domain containing A4)
- PRSS8 (serine protease 8)
- RNF222 (ring finger protein 222)
- SLC12A5 (solute carrier family 12 member 5)
- SLC16A11 (solute carrier family 16 member 11)
- SOX10 (SRY-box transcription factor 10)
- SSTR5 (somatostatin receptor 5)
- STAR (steroidogenic acute regulatory protein)
- TBX2 (T-box transcription factor 2)
- TSPO2 (translocator protein 2)
